cell junction assembly
Drosophila melanogaster, Gene Ontology annotations

A cellular process that results in the aggregation, arrangement and bonding together of a set of components to form a cell junction.

Identifier: GO:0034329
Parent terms: is a cellular component assembly; is a cell junction organization
Child terms with annotated genes: cell-cell junction assembly (64); synapse assembly (78)
Aspect: biological process
Evidence codes: IEA electronic annotation

Genes annotated directly (1):
- Pak (p21-activated kinase): involved in, IEA

Further genes annotated to more specific terms (135):
beat-IIa, ben, Got2, kune, wol, Lar, CG15312, bark, l(2)gl, shakB, bou, sdt, hoka, nrv2, comm, loco, Mcr, baz, syd, Nrx-IV, mesh, Klf15, beat-IV, btsz, alpha-Cat,
kst, Galphao, Srpk79D, caps, CG42795, Prosap, scrib, mtg, CG15449, Rim, Fife, pyd, Tsf2, sesB, nullo, Mical, PlexA, beat-IIb, Nrx-1, sinu, dlg1, pros, atl, CG9628, Tsp2A,
shg, Nlg1, Pdk1, Nos, Nlg4, CG8916, pasi1, Ten-m, Imp, crb, Efhc1.1, repo, Lac, Cont, sgg, S6k, Gad1, Galphai, LIMK1, Jra, cpx, pck, Gs2, M6, Fsn,
Exo70, stai, BOD1, Elp3, vari, Syn, Nlg3, arm, PDZ-GEF, scramb1, sns, PlexB, par-6, Adf1, brp, lbm, Atpalpha, cold, spin, Src64B, Sema1a, Liprin-alpha, Liprin-beta, par-1, CG44325,
moody, Amph, aPKC, Ssk, wun, Arl8, wit, Rap1, crok, side-VII, drl, GckIII, Tbcd, caz, Gli, Nlg2, TBPH, jeb, Patj, Grd, side-IV, Lrp4, Tl, Atg1, crim,
nej, pasi2, kay, RhoGAP100F, Ten-a, Nrg, cindr, Efhc1.2, kirre, wg
